# Abnormal sacrum morphology

Organism: Homo sapiens
Source: Human Phenotype Ontology gene annotations

An abnormality of the sacral bone.

Genes with this phenotype in their diseases (17):
- FGF20 (fibroblast growth factor 20): Renal agenesis, bilateral (ORPHA:1848, frequent)
- FGFR2 (fibroblast growth factor receptor 2): Crouzon syndrome (ORPHA:207, occasional)
- FGFR3 (fibroblast growth factor receptor 3): Crouzon syndrome-acanthosis nigricans syndrome (ORPHA:93262, occasional)
- GDF3 (growth differentiation factor 3): Isolated Klippel-Feil syndrome (ORPHA:2345, occasional)
- GDF6 (growth differentiation factor 6): Isolated Klippel-Feil syndrome (ORPHA:2345, occasional)
- GFRA1 (GDNF family receptor alpha 1): Renal agenesis, bilateral (ORPHA:1848, frequent)
- GREB1L (GREB1 like retinoic acid receptor coactivator): Renal agenesis, bilateral (ORPHA:1848, frequent)
- HOXD13 (homeobox D13): VACTERL/VATER association (ORPHA:887, occasional)
- ITGA8 (integrin subunit alpha 8): Renal agenesis, bilateral (ORPHA:1848, frequent)
- MEOX1 (mesenchyme homeobox 1): Isolated Klippel-Feil syndrome (ORPHA:2345, occasional)
- NOTCH3 (notch receptor 3): Infantile myofibromatosis (ORPHA:2591, occasional)
- PDGFRB (platelet derived growth factor receptor beta): Infantile myofibromatosis (ORPHA:2591, occasional)
- RET (ret proto-oncogene): Renal agenesis, bilateral (ORPHA:1848, frequent)
- RUNX2 (RUNX family transcription factor 2): Cleidocranial dysplasia (ORPHA:1452, frequent)
- SRD5A3 (steroid 5 alpha-reductase 3): SRD5A3-CDG (ORPHA:324737, occasional)
- TBX6 (T-box transcription factor 6): Autosomal dominant spondylocostal dysostosis (ORPHA:1797, occasional)
- WNT9B (Wnt family member 9B): Renal agenesis, bilateral (ORPHA:1848, frequent)

Further genes annotated to more specific terms (159):
TMEM270, COLEC10, DVL1, NCAPG2, APC2, MSL2, PTBP1, DVL3, DHCR7, VANGL1, TNFRSF1A, STX1A, BICD2, PRR12, TBL2, CD96, DMP1, MASP1, COX7B, LETM1, GNS, TP63, DYRK1A, BUD23, AFF3,
KMT2D, POC1A, ENPP1, DONSON, SMAD4, COL2A1, LBR, SPOP, HNRNPK, B3GLCT, GTF2IRD1, NELFA, ZIC3, CDK10, GTF2I, BMPER, NODAL, WLS, HIVEP2, LIMK1, KMT2A, SETD5, ARID1B, ZFX, FGFRL1,
ANK1, FANCL, ASXL1, YWHAE, BRPF1, WNT5A, FZD2, SMOC1, MED16, RTTN, FRYL, DEAF1, BAZ1B, DHPS, ZNF699, USP9X, CAMK2G, HOXA13, RNU5B-1, CAPN15, WHCR, NXN, TM2D3, WNT7A, SLC6A11,
H4C5, PRMT7, CTBP1, EXTL3, TBXT, PAFAH1B1, LRRC7, HLA-B, TBX1, RPS19, KANSL1, ERI1, TBX5, RAB23, RFC2, TCF4, MAN2C1, CPLX1, FLNB, SHANK3, ELN, KDM6A, AEBP1, POLA1, GTF2IRD2,
VPS37D, NSD1, FUZ, SUGCT, CLIP2, ROR2, TAF1, FDXR, CTCF, SLC6A1, FANCF, HAAO, ODC1, FKBP6, NADSYN1, RMRP, TBX4, TOP2B, TRIP11, HIC1, NSD2, FANCB, LIFR, EBP, PAM16,
GNB2, TWIST2, PTH1R, FAT4, NDUFB11, PHEX, KDM6B, B9D2, NCF1, RPL10, VANGL2, METTL27, MNX1, DCHS1, KCNK9, FUCA1, FAAP100, SMC5, OTUD6B, BAP1, DICER1, SMG9, SCARF2, EIF4H, TMCO1,
MED12, PIGG, SLC26A2, DNAJC30, SETBP1, HCCS, PSMD12, CAPRIN1, KIF15

Identifier: HP:0005107
Synonyms: Abnormality of the sacrum
Parent terms: is a Abnormality of the vertebral column
Child terms with annotated genes: Horizontal sacrum (3); Sacral meningocele (2); Dysplastic sacrum (2); Sacral segmentation defect (3); Aplasia/Hypoplasia of the sacrum (19); Sacrococcygeal pilonidal abnormality (131); Abnormal ossification of the sacrum (2); Sacrococcygeal teratoma (4); Abnormal sacroiliac joint morphology (8)
